Organism: Homo sapiens
Source: TISSUES (Jensen lab), knowledge channel; confidence from 1 to 5
Aspect: BrendaTissueOBO

Genes annotated directly: confidence 4, UniProtKB-RC (115):
APLN, P2RY12, COX11, PHC2, IFT80, TAGLN3, CHTOP, E5RGE8_HUMAN, FAAP20, CAB39, NMB, UIMC1, NDUFB6, ARIH2, TAFA5, KLF12, FAM131B, HP1BP3, TMEM165, VTI1B, ESD, CCNDBP1, ARV1, NXPH3, SLC25A37,
LRTM1, KISS1R, EIF2AK1, CRYL1, CHRNA2, NDUFAF2, POGLUT1, BDH2, PEBP1, REPS2, UCMA, EIF1AX, LSM4, MATR3, TMSB4Y, HEPN1, ZFAND6, CERS1, SLC11A2, ATP6V1H, SCYL1, SPSB3, SCRN1, P14, HYI,
MFSD12, PMCH, ZC3H15, ATP6AP2, ATXN10, RPL19, UBE2E1, MSRA, MRPL57, GPR61, ERGIC1, KCNF1, PGM1, TMEM126B, ATP6V1A, PRDX2, ASTE1, ENOPH1, RIMS2, EMC7, PDLIM2, HADHB, LIMA1, INSIG2, SLC5A7,
ECHDC1, COMMD5, ACTR10, RCN3, SLC38A1, CMPK1, FBXL15, EPM2A, RPL17, NPL, NADK, SIAE, J3QL51_HUMAN, PITHD1, BEX1, INO80C, PSMB5, PRUNE2, STOM, PCID2, TPK1, RABAC1, PPP2R2B, NDUFB7, RBM11,
ELAVL4, KLHL2, ACOT13, PEMT, SAP18, ARPP21, TDRKH, DBNDD2, TMEM17, DPP10, RAPGEF4, WSB1, GABARAP, INO80Cp, SULT4A1

Term: hypothalamus
The ventral part of the diencephalon that forms the floor and part of the lateral wall of the third ventricle. Anatomically, it includes the preoptic area, optic tract, optic chiasm, mammillary bodies, tuber cinereum, infundibulum, and neurohypophysis, but for physiological purposes the neurohypophysis is considered a distinct structure. The hypothalamus may be divided into five regions or areas (area hypothalamica rostralis, area hypothalamica dorsalis, area hypothalamica intermedia, area hypothalamica lateralis and area hypothalamica posterior) or into three longitudinal zones (periventricular zone, medial zone, and lateral zone). The hypothalamic nuclei constitute that part of the corticodiencephalic mechanism that activates, controls and integrates the peripheral autonomic mechanisms, endocrine activity, and many somatic functions, e.g., a general regulation of water balance, body temperature, sleep, and food intake, and the development of secondary sex characteristics. The hypothalamus secretes vasopressin and oxytocin, which are stored in the pituitary, as well as many releasing factors (hypophysiotropic hormones), by means of which it exerts control over functions of the adenohypophysis.
Identifier: BTO:0000614
Parent terms: is a endocrine gland; part of diencephalon; part of limbic system
